Pathway: altered vascular endothelial growth factor signaling pathway involving the main players
Species: Homo sapiens
Database: Rat Genome Database Pathway Ontology annotations
Description: An altered VEGF signaling pathway due to mutation(s) in the main players. They include the various VEGF molecules and VEGF receptors.
Identifier: PW:0000351
Parent terms: is a altered vascular endothelial growth factor signaling pathway
Evidence codes: IDA direct assay; ISO sequence orthology; TAS traceable author statement

Genes annotated directly (3):
- FLT4 (fms related receptor tyrosine kinase 4): TAS PMID:15563310
- KDR (kinase insert domain receptor): ISO PMID:18221855
- VEGFA (vascular endothelial growth factor A): IDA PMID:18221855
